mannosyltransferase complex
Drosophila melanogaster, Gene Ontology annotations

A complex that possesses mannosyltransferase activity.

Identifier: GO:0031501
Parent terms: is a intracellular protein-containing complex; is a transferase complex
Child terms with annotated genes: dolichyl-phosphate-mannose-protein mannosyltransferase complex (2); dolichol-phosphate-mannose synthase complex (3); glycosylphosphatidylinositol-mannosyltransferase I complex (2)
Aspect: cellular component
Evidence codes: IBA biological aspect of ancestor

Genes annotated directly (1):
- PIG-V (Phosphatidylinositol glycan anchor biosynthesis class V): part of, IBA

Further genes annotated to more specific terms (7):
Dpm1, Dpm2, Dpm3, PIG-M, tw, rt, PIG-X
